vesicle fusion (GO:0006906)
Homo sapiens, miEAA, GO Annotations indirect mature

microRNAs (611):
hsa-miR-1205, hsa-miR-939-5p, hsa-miR-4724-5p, hsa-miR-5011-5p, hsa-miR-6770-5p, hsa-miR-4776-3p, hsa-miR-6841-3p, hsa-miR-3915, hsa-miR-4308, hsa-miR-483-5p, hsa-miR-138-2-3p, hsa-miR-485-5p, hsa-miR-6128, hsa-miR-4659b-3p, hsa-miR-548x-3p, hsa-miR-765, hsa-miR-550a-5p, hsa-miR-6736-3p, hsa-miR-585-5p, hsa-miR-6771-5p, hsa-miR-525-5p, hsa-miR-613, hsa-miR-4732-5p, hsa-miR-877-3p, hsa-miR-2054,
hsa-miR-5010-5p, hsa-miR-155-5p, hsa-miR-6860, hsa-miR-634, hsa-let-7e-5p, hsa-miR-8054, hsa-miR-3065-5p, hsa-miR-3190-5p, hsa-miR-6133, hsa-miR-17-5p, hsa-miR-548ae-3p, hsa-miR-6744-3p, hsa-miR-1295b-3p, hsa-miR-4649-3p, hsa-miR-5703, hsa-miR-548n, hsa-miR-583, hsa-miR-603, hsa-miR-8052, hsa-miR-5008-5p, hsa-miR-6757-5p, hsa-miR-6878-3p, hsa-miR-3183, hsa-miR-17-3p, hsa-miR-1271-3p,
hsa-miR-4455, hsa-miR-6793-3p, hsa-miR-22-3p, hsa-miR-6875-3p, hsa-miR-411-5p, hsa-miR-6781-5p, hsa-miR-1277-5p, hsa-miR-6086, hsa-miR-514b-5p, hsa-miR-4726-3p, hsa-miR-520a-3p, hsa-miR-3152-5p, hsa-miR-100-3p, hsa-miR-19a-3p, hsa-miR-324-3p, hsa-miR-7-5p, hsa-miR-378j, hsa-miR-642b-5p, hsa-miR-4789-5p, hsa-miR-6859-5p, hsa-miR-548aq-3p, hsa-miR-5583-5p, hsa-miR-4505, hsa-miR-4263, hsa-miR-4295,
hsa-miR-513b-5p, hsa-miR-3941, hsa-miR-3978, hsa-miR-128-1-5p, hsa-miR-8084, hsa-miR-548b-3p, hsa-miR-4482-3p, hsa-miR-106b-5p, hsa-miR-3650, hsa-miR-4254, hsa-miR-4770, hsa-miR-4284, hsa-miR-6892-3p, hsa-miR-4514, hsa-miR-302a-3p, hsa-miR-3202, hsa-miR-4314, hsa-miR-373-3p, hsa-miR-4252, hsa-miR-6861-5p, hsa-miR-8064, hsa-miR-526b-3p, hsa-miR-16-5p, hsa-miR-6752-3p, hsa-miR-670-5p,
hsa-miR-150-5p, hsa-miR-4707-3p, hsa-miR-4279, hsa-miR-4692, hsa-miR-302e, hsa-miR-6746-5p, hsa-miR-548aw, hsa-miR-192-3p, hsa-miR-6501-3p, hsa-miR-185-5p, hsa-miR-6720-5p, hsa-miR-302c-3p, hsa-miR-4438, hsa-miR-4784, hsa-miR-365a-3p, hsa-miR-6728-5p, hsa-miR-6893-5p, hsa-miR-548am-3p, hsa-miR-152-3p, hsa-miR-107, hsa-miR-4536-3p, hsa-miR-618, hsa-miR-3924, hsa-miR-6840-3p, hsa-miR-7703,
hsa-miR-138-1-3p, hsa-miR-202-3p, hsa-miR-5684, hsa-miR-3677-3p, hsa-miR-4533, hsa-miR-495-5p, hsa-miR-4786-5p, hsa-miR-6809-3p, hsa-miR-365a-5p, hsa-miR-101-3p, hsa-miR-4753-3p, hsa-miR-4789-3p, hsa-miR-139-3p, hsa-miR-144-3p, hsa-miR-934, hsa-miR-3920, hsa-miR-3150b-5p, hsa-miR-210-5p, hsa-miR-199a-3p, hsa-miR-1913, hsa-miR-5589-5p, hsa-miR-24-3p, hsa-miR-3714, hsa-miR-4786-3p, hsa-miR-153-5p,
hsa-miR-6873-3p, hsa-miR-532-3p, hsa-miR-7160-5p, hsa-miR-148a-3p, hsa-miR-1910-3p, hsa-miR-548av-5p, hsa-miR-6842-3p, hsa-miR-520d-3p, hsa-miR-331-3p, hsa-miR-1180-5p, hsa-miR-20a-3p, hsa-miR-335-5p, hsa-miR-491-5p, hsa-miR-3690, hsa-miR-3184-3p, hsa-miR-3163, hsa-miR-551a, hsa-miR-106a-5p, hsa-miR-4434, hsa-miR-5692b, hsa-miR-660-3p, hsa-miR-4291, hsa-miR-7106-5p, hsa-miR-939-3p, hsa-miR-4719,
hsa-miR-515-3p, hsa-miR-6783-3p, hsa-miR-6778-3p, hsa-miR-18a-5p, hsa-miR-100-5p, hsa-miR-122b-5p, hsa-miR-519c-3p, hsa-miR-650, hsa-miR-3150a-5p, hsa-miR-301b-3p, hsa-miR-548aj-5p, hsa-miR-6832-5p, hsa-miR-567, hsa-miR-5579-3p, hsa-miR-4802-3p, hsa-miR-7159-5p, hsa-miR-2682-3p, hsa-miR-3675-3p, hsa-miR-4707-5p, hsa-miR-873-5p, hsa-miR-6512-3p, hsa-miR-3944-5p, hsa-miR-576-5p, hsa-miR-216b-3p, hsa-miR-4798-5p,
hsa-miR-4710, hsa-miR-33b-3p, hsa-miR-520a-5p, hsa-miR-520e-3p, hsa-miR-6084, hsa-miR-3619-5p, hsa-miR-5191, hsa-miR-30b-5p, hsa-miR-5692c, hsa-miR-512-3p, hsa-miR-4768-5p, hsa-miR-7855-5p, hsa-miR-6787-3p, hsa-miR-6876-5p, hsa-miR-1255b-2-3p, hsa-miR-4733-5p, hsa-miR-4313, hsa-miR-569, hsa-miR-548g-5p, hsa-miR-4709-5p, hsa-miR-5689, hsa-miR-4443, hsa-miR-365b-5p, hsa-miR-20b-3p, hsa-miR-4684-5p,
hsa-miR-875-3p, hsa-miR-9500, hsa-miR-19b-3p, hsa-miR-6807-5p, hsa-miR-4742-5p, hsa-miR-6514-3p, hsa-miR-410-3p, hsa-miR-4270, hsa-miR-182-3p, hsa-miR-4691-3p, hsa-miR-26a-1-3p, hsa-miR-186-3p, hsa-miR-4723-3p, hsa-miR-6811-3p, hsa-miR-4793-5p, hsa-miR-7159-3p, hsa-miR-4466, hsa-miR-5688, hsa-miR-761, hsa-miR-497-5p, hsa-miR-519e-3p, hsa-miR-545-5p, hsa-miR-30c-5p, hsa-miR-6130, hsa-miR-3926,
hsa-miR-3662, hsa-miR-6127, hsa-miR-302b-3p, hsa-miR-377-5p, hsa-miR-4476, hsa-miR-214-5p, hsa-miR-6776-5p, hsa-miR-4258, hsa-miR-519d-3p, hsa-miR-3180-5p, hsa-miR-212-5p, hsa-miR-6769a-3p, hsa-miR-4530, hsa-miR-605-3p, hsa-miR-5588-3p, hsa-miR-495-3p, hsa-miR-130a-3p, hsa-miR-1185-1-3p, hsa-miR-874-5p, hsa-miR-5089-5p, hsa-miR-7843-5p, hsa-miR-5189-5p, hsa-miR-4292, hsa-miR-4320, hsa-miR-606,
hsa-miR-6791-5p, hsa-miR-3663-3p, hsa-miR-6817-3p, hsa-miR-383-5p, hsa-let-7b-5p, hsa-miR-15b-5p, hsa-miR-4799-5p, hsa-miR-6887-3p, hsa-miR-4763-5p, hsa-miR-9-5p, hsa-miR-4486, hsa-miR-142-3p, hsa-miR-195-5p, hsa-miR-513b-3p, hsa-miR-27a-5p, hsa-miR-6887-5p, hsa-miR-98-5p, hsa-miR-215-5p, hsa-miR-4644, hsa-miR-152-5p, hsa-miR-2117, hsa-miR-1976, hsa-miR-3065-3p, hsa-miR-615-3p, hsa-miR-766-3p,
hsa-miR-4428, hsa-miR-548j-3p, hsa-miR-661, hsa-miR-1266-3p, hsa-miR-296-5p, hsa-miR-2861, hsa-miR-4757-5p, hsa-miR-8066, hsa-miR-5582-5p, hsa-miR-6781-3p, hsa-miR-381-5p, hsa-miR-2115-3p, hsa-miR-455-3p, hsa-miR-4328, hsa-miR-802, hsa-miR-6879-5p, hsa-miR-382-3p, hsa-miR-543, hsa-miR-6847-3p, hsa-miR-4272, hsa-miR-940, hsa-miR-590-3p, hsa-miR-6856-5p, hsa-miR-520c-3p, hsa-miR-3116,
hsa-miR-4485-5p, hsa-miR-5692a, hsa-miR-548f-5p, hsa-miR-7108-3p, hsa-miR-148b-3p, hsa-miR-7156-3p, hsa-miR-548at-5p, hsa-miR-424-5p, hsa-miR-30d-5p, hsa-miR-3125, hsa-miR-5587-3p, hsa-miR-1226-3p, hsa-miR-6511b-5p, hsa-miR-6811-5p, hsa-miR-6769b-3p, hsa-miR-675-5p, hsa-miR-20a-5p, hsa-miR-498-5p, hsa-miR-493-5p, hsa-miR-3668, hsa-miR-561-3p, hsa-miR-6721-5p, hsa-miR-6838-5p, hsa-miR-6852-5p, hsa-miR-3916,
hsa-miR-4525, hsa-miR-326, hsa-miR-548x-5p, hsa-miR-299-5p, hsa-miR-3158-5p, hsa-miR-4445-5p, hsa-miR-550a-3-5p, hsa-miR-633, hsa-miR-6763-3p, hsa-miR-7151-3p, hsa-miR-3179, hsa-miR-3124-3p, hsa-miR-1250-3p, hsa-miR-5694, hsa-miR-124-3p, hsa-miR-6773-5p, hsa-miR-6808-5p, hsa-miR-6724-5p, hsa-miR-3679-3p, hsa-miR-5571-5p, hsa-miR-3150a-3p, hsa-miR-1228-3p, hsa-miR-4445-3p, hsa-miR-1343-5p, hsa-miR-574-5p,
hsa-miR-551b-5p, hsa-miR-5700, hsa-miR-1224-3p, hsa-miR-4661-3p, hsa-miR-1286, hsa-miR-3929, hsa-miR-6865-3p, hsa-miR-6869-5p, hsa-miR-298, hsa-miR-206, hsa-miR-548m, hsa-miR-374b-5p, hsa-miR-1184, hsa-miR-1225-3p, hsa-miR-3910, hsa-miR-383-3p, hsa-miR-10a-5p, hsa-miR-192-5p, hsa-miR-190a-3p, hsa-miR-6833-3p, hsa-miR-4659a-3p, hsa-miR-193b-3p, hsa-miR-330-5p, hsa-miR-6819-3p, hsa-miR-198,
hsa-miR-759, hsa-miR-589-3p, hsa-miR-3666, hsa-miR-6506-5p, hsa-miR-7110-3p, hsa-miR-6764-5p, hsa-miR-1252-3p, hsa-miR-8085, hsa-miR-3199, hsa-miR-6742-3p, hsa-miR-6763-5p, hsa-miR-519a-3p, hsa-miR-890, hsa-miR-95-5p, hsa-miR-375-3p, hsa-miR-7114-3p, hsa-miR-4480, hsa-miR-4510, hsa-miR-548s, hsa-miR-4655-5p, hsa-miR-1299, hsa-miR-4768-3p, hsa-miR-552-3p, hsa-miR-6826-3p, hsa-miR-143-3p,
hsa-miR-4671-5p, hsa-miR-449b-3p, hsa-miR-4793-3p, hsa-miR-6836-3p, hsa-miR-6129, hsa-miR-3150b-3p, hsa-miR-466, hsa-miR-519b-3p, hsa-miR-93-5p, hsa-miR-922, hsa-miR-4446-5p, hsa-miR-7156-5p, hsa-miR-4722-3p, hsa-miR-8485, hsa-miR-4441, hsa-miR-647, hsa-miR-4787-5p, hsa-miR-6758-5p, hsa-miR-4733-3p, hsa-miR-382-5p, hsa-miR-6511a-5p, hsa-miR-6731-3p, hsa-miR-365b-3p, hsa-miR-6871-5p, hsa-miR-6735-5p,
hsa-miR-4516, hsa-miR-4286, hsa-miR-6814-5p, hsa-miR-5701, hsa-miR-6877-3p, hsa-miR-34a-5p, hsa-miR-369-3p, hsa-miR-548aj-3p, hsa-miR-214-3p, hsa-miR-6894-3p, hsa-miR-1185-2-3p, hsa-miR-200c-3p, hsa-miR-3074-5p, hsa-miR-6760-5p, hsa-miR-30a-5p, hsa-miR-6747-3p, hsa-miR-302d-3p, hsa-miR-6891-3p, hsa-miR-7152-5p, hsa-miR-3137, hsa-miR-4697-3p, hsa-miR-627-3p, hsa-miR-205-5p, hsa-miR-548ah-3p, hsa-miR-5186,
hsa-miR-600, hsa-miR-6795-3p, hsa-miR-6795-5p, hsa-miR-6739-3p, hsa-miR-614, hsa-miR-4689, hsa-miR-500b-3p, hsa-miR-718, hsa-miR-7847-3p, hsa-miR-1233-3p, hsa-miR-1-3p, hsa-miR-3612, hsa-miR-6516-5p, hsa-miR-5682, hsa-miR-6825-5p, hsa-miR-377-3p, hsa-miR-6743-3p, hsa-miR-429, hsa-miR-1207-5p, hsa-miR-374a-5p, hsa-miR-7109-5p, hsa-miR-6731-5p, hsa-miR-6499-3p, hsa-miR-4663, hsa-miR-505-3p,
hsa-let-7f-2-3p, hsa-miR-551b-3p, hsa-miR-593-5p, hsa-miR-4638-3p, hsa-miR-6499-5p, hsa-miR-2355-5p, hsa-miR-4524b-3p, hsa-miR-4643, hsa-miR-4782-5p, hsa-miR-4478, hsa-miR-125b-2-3p, hsa-miR-1285-3p, hsa-miR-6839-5p, hsa-miR-20b-5p, hsa-miR-3152-3p, hsa-miR-6884-5p, hsa-miR-372-3p, hsa-miR-665, hsa-miR-1827, hsa-miR-130b-5p, hsa-miR-3529-3p, hsa-miR-6878-5p, hsa-miR-3189-3p, hsa-miR-1468-3p, hsa-miR-548q,
hsa-miR-3130-3p, hsa-miR-4273, hsa-miR-6867-5p, hsa-miR-205-3p, hsa-miR-3143, hsa-miR-4731-5p, hsa-miR-6801-3p, hsa-miR-26a-2-3p, hsa-miR-597-3p, hsa-miR-4306, hsa-miR-3129-3p, hsa-miR-509-3p, hsa-miR-1915-3p, hsa-miR-612, hsa-miR-4678, hsa-miR-4760-3p, hsa-miR-513c-5p, hsa-miR-520b-3p, hsa-miR-130b-3p, hsa-miR-10b-5p, hsa-miR-200b-3p, hsa-miR-218-5p, hsa-miR-1236-3p, hsa-miR-619-5p, hsa-miR-659-3p,
hsa-miR-4722-5p, hsa-miR-4698, hsa-miR-6858-5p, hsa-miR-103a-3p, hsa-miR-6754-5p, hsa-miR-26b-5p, hsa-miR-2278, hsa-miR-4307, hsa-miR-548al, hsa-miR-3178, hsa-miR-4667-3p, hsa-miR-508-5p, hsa-miR-128-2-5p, hsa-miR-5093, hsa-miR-5690, hsa-miR-6767-3p, hsa-miR-7977, hsa-miR-516b-5p, hsa-miR-6088, hsa-miR-3187-5p, hsa-miR-548k, hsa-miR-3928-3p, hsa-miR-544a, hsa-miR-421, hsa-miR-5187-5p,
hsa-miR-6727-3p, hsa-miR-29b-2-5p, hsa-miR-4436b-3p, hsa-miR-6072, hsa-miR-3691-3p, hsa-miR-4763-3p, hsa-miR-203a-5p, hsa-miR-767-5p, hsa-miR-3175, hsa-miR-3154, hsa-miR-6873-5p, hsa-miR-520g-3p, hsa-miR-454-3p, hsa-miR-4642, hsa-miR-4677-5p, hsa-miR-29a-5p, hsa-miR-877-5p, hsa-miR-3646, hsa-miR-15a-5p, hsa-let-7b-3p, hsa-miR-6810-3p, hsa-miR-1343-3p, hsa-miR-942-3p, hsa-miR-30e-5p, hsa-miR-5787,
hsa-miR-4468, hsa-miR-197-3p, hsa-miR-4766-5p, hsa-miR-4632-5p, hsa-miR-378g, hsa-miR-6849-3p, hsa-miR-520h, hsa-miR-371a-3p, hsa-miR-5706, hsa-miR-4662a-3p, hsa-miR-301a-3p
